Kinase: PLK5 (polo like kinase 5 (inactive))
Species: Homo sapiens
Database: KEA3, GTEx.coexp library
Content: genes co-expressed with the kinase across GTEx samples

Co-expressed genes (300):
MYT1, CROCCP3, RGS11, GRM1, TMEM145, PVALEF, MMP24, PTPRR, WSCD2, CARMIL3, NDUFA6-DT, GNG13, OTX2, LUC7L3, POLB, WFIKKN1, GRAMD1B, TRIM67, PAK5, GACAT2, MAPKBP1, MTCL2, IGSF21, BEGAIN, TMEM178A,
NREP, TMEM132E, NDRG4, TFAP2E, ZNF702P, ABCG4, HECTD4, ATP6V1G2, CBLN1, RAB15, CAMKK2, RAB3IP, GRIN2C, NHLH2, ARHGEF33, KCND2, OR1F1, RAC3, MCF2L, ANKS6, VSX1, SKOR1, FGF3, SH3GL2, KCTD6,
MORN1, RAB26, FAM153CP, KCNT1, GLCE, SPOCK2, SLC6A7, CCDC177, PURG, PCDHA5, FGF17, ADD2, PRR35, CLSTN3, SSPOP, RTN4R, C20orf203, KIAA0087, LINC00304, ACTL6B, ADAM22, SRGAP3, RASGRF1, KIFC2, STXBP5L,
UNC80, CLVS2, CRTC1, MIR9-3HG, LINC02010, GALNT13, SCRT2, RAB37, PRKCZ-AS1, PKIB, CRTAM, RIT2, SYT4, SBK1, ZBTB18, RBFOX3, NMNAT2, CACNG2, MAST1, TRIM46, BRSK2, LINC02110, ZP2, SLC35F4, MADD,
IGLON5, MICAL2, PCDHA8, CDH15, PKD1, AKAIN1, TLX3, ALS2, RELN, ZIC4, MAP3K12, SLC22A31, ZIC3, PHYHIP, SLC35F3, SRRM3, TRPM3, NPFFR1, SCN2A, PPFIA4, ZFYVE28, CDH10, TIAM1, PTH2, GRM4,
KLHL3, KCNK9, CACNA1A, LINC02693, ARVCF, ZIC1, KCNK1, PISD, SLC8A2, RNF112, KCTD2, CHD7, VAX2, HTR5A, SYT2, DIRAS2, MAGEE2, CA10, GPR83, GPR137C, MICAL3, KCNAB3, CHN2, FSTL5, XKR7,
SALL2, YPEL4, AJM1, NRXN3, STRC, SLC12A5, TMC2, SFI1, POLR3F, VPS53, AMER3, OPCML, CDH22, HPCAL1, SHISA8, GPR162, CACNB4, ETV1, ZNF382, GALNT9, TMEM120B, NISCH, FAM241B, CLSTN1, LINC02054,
STX1B, ZIC5, ANKRD13B, BRICD5, BARHL1, SEZ6, UBAP1L, CADM3, PAX6, SLC1A6, LZTS3, FAM131C, CNPY1, B4GALNT1, BARHL2, CALN1, L1CAM, LRRC74BNL, GRIA4, LCN8, MDGA1, SRRM4, CERS5, ADAM11, MTCL1,
ZNF30, CCNP, GPR158, KRTAP5-AS1, FGF9, PCBP3, CAMK2B, C20orf204, ZNF521, PSD3, AP3B2, CPNE9, RHBDL1, GRIPAP1, CCDC175, NPTX1, GRID2, UNCX, SPTAN1, NEUROD2, ADGRL1, CNKSR2, KCNJ3, CAMK4, LINC01772,
PAXIP1, CELSR3, KCNA1, ENO2, PCLO, FBXO44, CKMT1B, GABRD, RPAP2, LAS1L, VWC2, ANK3, ATP2B2, MEGF11, TMEM151B, OIP5-AS1, NDRG3, DISP2, EN2, TLE2, TRIM9, ELAVL3, GABRA6, PPM1H, TRIM11,
PPEF2, FAT2, ASIC3, SYNE1, KIAA0513, PPIP5K1, BSN, DAB2IP, KLC2, GFY, FAM131B, RASGEF1C, SLC25A41, PDZD7, PLEKHD1, PCDHGC4, SAMD14, NEUROD1, RHOXF1, CACNA1B, ADAM20P1, TMEM266, ACAP3, IGDCC3, STXBP1,
NRXN2, MIR124-1HG, KCTD8, TNFRSF25, SNAP25, RIMS1, TUBB4A, GOLGA7B, CBLN3, PCBP4, SPTBN4, PHEX-AS1, PRRT2, GRIK2, PPP2R5B, TRIM3, DGCR5, CDH18, MAB21L1, SYNGR1, SHF, KCNC1, ZIC2, IQSEC3, MAPK8IP3
